ankrd11
Homo sapiens, Harmonizome dataset GeneRIF Biological Term Annotations

ankyrin repeat domain 11. This locus encodes an ankryin repeat domain-containing protein. The encoded protein inhibits ligand-dependent activation of transcription. Mutations in this gene have been associated with KBG syndrome, which is characterized by macrodontia, distinctive craniofacial features, short stature, skeletal anomalies, global developmental delay, seizures and intellectual disability. Alternatively spliced transcript variants have been described. Related pseudogenes exist on chromosomes 2 and X. [provided by RefSeq, Jan 2012] (NCBI Entrez Gene Database, 29123)

Set type: biological term
Association: gene-biological term associations from literature-supported statements describing functions of genes
Measurement: association by literature curation

Genes (2):
- ANKRD11 (ankyrin repeat domain 11)
- TP53 (tumor protein p53)
